# valine-tRNA ligase activity

Organism: Macaca mulatta
Source: Gene Ontology annotations
Aspect: molecular function
Evidence codes: IBA biological aspect of ancestor; IEA electronic annotation; ISS sequence or structural similarity

Catalysis of the reaction: L-valine + ATP + tRNA(Val) = L-valyl-tRNA(Val) + AMP + diphosphate + 2 H+.

Genes annotated directly (2):
- VARS1 (valyl-tRNA synthetase 1): enables, IBA; IEA
- VARS2 (valyl-tRNA synthetase 2, mitochondrial): enables, IBA; IEA; ISS

Identifier: GO:0004832
Synonyms: valyl-tRNA synthetase activity
Parent terms: is a aminoacyl-tRNA ligase activity
